Disease: autosomal dominant Emery-Dreifuss muscular dystrophy 2
Species: Mus musculus
Database: Rat Genome Database disease ontology annotations
Description: An Emery-Dreifuss muscular dystrophy that has material basis in an autosomal dominant mutation of the LMNA gene on chromosome 1q22.
Identifier: DOID:0070247
Synonyms: autosomal dominant limb-girdle muscular dystrophy type 1B; EDMD2; EMD2; Emery Dreifuss muscular dystrophy 2; Emery-Dreifuss muscular dystrophy, autosomal dominant; Hauptmann-Thannhauser muscular dystrophy
Parent terms: is a autosomal dominant limb-girdle muscular dystrophy; is a Autosomal Emery-Dreifuss Muscular Dystrophy
Evidence codes: IMP mutant phenotype; ISO sequence orthology

Genes annotated directly (3):
- Lmna (lamin A): IMP PMID:17446932; ISO from OMIM; ISO from ClinVar PMID:10080180; 5 more
- Syne2 (spectrin repeat containing, nuclear envelope 2): ISO from ClinVar PMID:25741868
- Tmem43 (transmembrane protein 43): ISO from ClinVar PMID:25741868
